DGIdb Drug Targets 2026
Organism: Homo sapiens
Source: Harmonizome
Sets of proteins targeted by drugs by data aggregation

PKCBETA INHIBITOR: PRKCB
MRE-269: PTGIR, PTGER4, PTGER2
RIMEGEPANT SULFATE: CALCRL
STROPHANTHIDIN ACETATE: SMAD3, NFE2L2
GDC-0339: PIM2, PIM3, PIM1
COMPOUND 30 [PMID: 22239545]: CYP2C19
AZELAIC ACID: MBNL1
  An alpha,omega-dicarboxylic acid that is heptane substituted at positions 1 and 7 by carboxy groups. (Chemical Entities of Biological Interest Ontology, CHEBI_48131)
[111IN]DOTA-NOC-ATE: SSTR3, SSTR5, SSTR2
ERIODICTYOL CHALCONE: TAS2R14
SB-509: VEGFA
BMS-986235: FPR1, FPR2
STAT3 INHIBITOR OPB-31121: STAT3
ITP: P2RY4
5-(NONYLOXY)-TRYPTAMINE: HTR1B
TERT-BUTYLPHENOXYCYCLOHEXANOL: NPY4R
BMS-223131: KCNMA1
C5A HEXAPEPTIDE ANALOGUE: C5AR2
BAY 3389934: F2, F10
THAL-SNS-032: CDK7, CDK9, CDK1, CDK2
MRX-2843: FLT3
CODEINE POLISTIREX: OPRD1, OPRK1, OPRM1
VESTIPITANT MESYLATE: TACR1
[14C]GLYSAR: SLC15A2, SLC15A1
LAURYL ISOQUINOLINIUM: HTT, USP1
BELATACEPT: CD86, CD80, CD28
ACP-001: GH1, GHR
MENINGOCOCCAL GROUP B VACCINE: CFH
ETHINAMATE: CA2
IRAK4 INHIBITOR 4B [PMID: 18474425]: IRAK4
T-5224: JUN
